Organism: Homo sapiens
Source: Human Phenotype Ontology gene annotations

Genes with this phenotype in their diseases (1):
- GDF5 (growth differentiation factor 5): fibular hypoplasia and complex brachydactyly (OMIM:228900, frequent)

Further genes annotated to more specific terms (13):
RNU5B-1 COL1A2 HOXD10 TNNI2 PHGDH ECEL1 EZH2 RBMX ZEB2 TPM2 NALCN ATP6AP2 ADAMTSL1

Phenotype: Deformed tarsal bones
Identifier: HP:0008119
Synonyms: Deformed ankle bones
Parent terms: is a Abnormality of the tarsal bones
Child terms with annotated genes: Calcaneovalgus deformity (13)
